GO Molecular Function Annotations 2025
Organism: Homo sapiens
Source: Harmonizome
curated annotations of genes with molecular functions

## inositol-1,3,4-trisphosphate 6-kinase activity
Catalysis of the reaction: 1D-myo-inositol 1,3,4-trisphosphate + ATP = 1D-myo-inositol 1,3,4,6-tetrakisphosphate + ADP + 2 H(+). (Gene Ontology, GO_0052725)
Genes: ITPK1

## D5 dopamine receptor binding
Interacting selectively and non-covalently with a D5 dopamine receptor. (Gene Ontology, GO_0031752)
Genes: GNA12, GNA13

## calcium-dependent phospholipase C activity
Catalysis of the reaction: a phosphatidylcholine + H2O = 1,2-diacylglycerol + choline phosphate. This reaction requires Ca2+. (Gene Ontology, GO_0050429)
Genes: PLCG1, PLCH1

## aspartoacylase activity
Catalysis of the reaction: N-acyl-L-aspartate + H2O = a fatty acid anion + L-aspartate. (Gene Ontology, GO_0019807)
Genes: ASPA

## uracil binding
Interacting selectively and non-covalently with uracil. (Gene Ontology, GO_0002058)
Genes: DPYD

## glycosylphosphatidylinositol phospholipase D activity
Catalysis of the reaction: glycoprotein phosphatidylinositol + H2O = phosphatidate + glycoprotein inositol. (Gene Ontology, GO_0004621)
Genes: GPLD1

## thrombopoietin receptor activity
Genes: MPL

## neurotrophin TRKA receptor binding
Interacting selectively and non-covalently with the neurotrophin TRKA receptor. (Gene Ontology, GO_0005168)
Genes: EFNA5, FRS2, GRB2, PIK3R1, PLCG1, SHC1

## ferric-chelate reductase activity
Catalysis of the reaction: 2 Fe2+ + NAD+ = 2 Fe3+ + NADH + H(+). (Gene Ontology, GO_0000293)
Genes: STEAP1, STEAP2, STEAP3, STEAP4

## narrow pore channel activity
Enables the transport of a solute across a membrane via a narrow pore channel that may be gated or ungated. (Gene Ontology, GO_0022842)
Genes: NALCN, PANX1, RHAG

## O-palmitoyltransferase activity
Catalysis of the transfer of a palmitoyl group to an oxygen atom on the acceptor molecule. (Gene Ontology, GO_0016416)
Genes: CPT1A, CPT1B, CPT1C, CPT2, LRAT

## NADPH:quinone reductase activity
Catalysis of the reaction: NADPH + H+ + quinone = NADP+ + semiquinone. (Gene Ontology, GO_0003960)
Genes: ADH7, CRYZ, CRYZL1, TP53I3

## inositol-1,3,4,5-tetrakisphosphate 6-kinase activity
Genes: IPMK, ITPK1

## cysteinyl leukotriene receptor activity
Combining with a cysteinyl leukotriene to initiate a change in cell activity. Cysteinyl leukotrienes are leukotrienes that contain a peptide group based on cysteine. (Gene Ontology, GO_0001631)
Genes: CYSLTR1, CYSLTR2

## interleukin-15 receptor activity
Combining with interleukin-15 and transmitting the signal from one side of the membrane to the other to initiate a change in cell activity. (Gene Ontology, GO_0042010)
Genes: IL15RA, IL2RB, IL2RG

## cyclic GMP-AMP synthase activity
Genes: CGAS

## ganglioside GM2 binding
Genes: SFTPA2

## UMP/dUMP kinase activity
Genes: AK9, CMPK1, CMPK2

## Atg12 conjugating enzyme activity
Genes: ATG10

## malic enzyme activity
Catalysis of the oxidative decarboxylation of malate with the concomitant production of pyruvate. (Gene Ontology, GO_0004470)
Genes: MDH1, PCDHB11, PCDHB16, PCDHGA5

## CXCR3 chemokine receptor binding
Interacting selectively and non-covalently with a the CXCR3 chemokine receptor. (Gene Ontology, GO_0048248)
Genes: CXCL10, CXCL11, CXCL13, CXCL9, PF4

## CoA carboxylase activity
Catalysis of the joining of a carboxyl group to a molecule that is attached to CoA, with the concomitant hydrolysis of the diphosphate bond in ATP or a similar triphosphate. (Gene Ontology, GO_0016421)
Genes: ACACA, ACACB, MCCC1, MCCC2, PCCA, PCCB

## tRNA uridine(34) acetyltransferase activity
Genes: ELP3

## superoxide-generating NADPH oxidase activity
Catalysis of the reaction: NAD(P)H + O2 = NAD(P)H + O2-. (Gene Ontology, GO_0016175)
Genes: CYBB

## L-aspartate N-acetyltransferase activity
Genes: ASPNAT

## RIG-I binding
Genes: MAVS, RNF135, SEC14L1, TRIM25

## glyceraldehyde oxidoreductase activity
Catalysis of the reaction: D-glyceraldehyde + H2O + acceptor = D-glycerate + reduced acceptor. (Gene Ontology, GO_0043795)
Genes: AKR1B1

## TRAIL receptor activity
Genes: TNFRSF10B

## arachidonate 14,15-epoxygenase activity
Genes: CYP2J2, CYP4Z1

## IgE binding
Interacting selectively and non-covalently with an immunoglobulin of the IgE isotype. (Gene Ontology, GO_0019863)
Genes: FCER1A, FCER2, LGALS3

